decreased guanosine-diphosphatase activity
Schizosaccharomyces pombe, PomBase single-locus phenotype annotations

A molecular function phenotype in which the observed rate of guanosine-diphosphatase activity is decreased.

Identifier: FYPO:0001477
Synonyms: decreased GDPase activity; reduced guanosine-diphosphatase activity
Parent terms: is a decreased catalytic activity; is a abnormal guanosine-diphosphatase activity

Genes whose perturbation gives this phenotype (1):
- gda1 (guanosine diphosphatase): gda1delta (deletion, Enzyme assay data) PMID:14612233
